Disease: Billuart-type X-linked syndromic intellectual developmental disorder
Species: Danio rerio
Database: Alliance of Genome Resources disease annotations
Description: A syndromic X-linked intellectual disability characterized by moderately to severely impaired intellectual development, cerebellar hypoplasia, and seizures that has material basis in mutation in the oligophrenin-1 gene on chromosome Xq12.
Identifier: DOID:0080311
Synonyms: MRX60; MRXSBL; OPHN1-RELATED DISORDER; X-LINKED INTELLECTUAL DISABILITY-CEREBELLAR HYPOPLASIA SYNDROME; X-linked mental retardation 60; X-linked mental retardation with cerebellar hypoplasia and distinctive facial appearance
Parent terms: is a syndromic X-linked intellectual disability
Evidence codes: IEA electronic annotation

Associated genes (3):
- arhgap10 (Rho GTPase activating protein 10): implicated via orthology, IEA based on Graf (Dme)
- arhgap42a (Rho GTPase activating protein 42a): implicated via orthology, IEA based on Graf (Dme)
- ophn1 (oligophrenin 1): implicated via orthology, IEA based on OPHN1 (Hsa)
